# Zona incerta

Organism: Mus musculus
Source: Enrichr library Allen Brain Atlas
Set type: genes expressed above or below the brain average in a brain structure
Resource: http://www.brain-map.org/

Up-regulated or higher (301):
Aatk, Abca9, Abhd12b, Abra, Adgrf5, Adra2a, Afp, AIM1, Aldh1l1, Amn, Amotl1, Ankle1, Ankmy1, Ankrd1, Ankrd2, Ankrd22, Ap1s3, Apln, Aqp1, Aqp2, Arap1, Arhgap24, Arl5c, Aspa, Atad5,
Avil, Bach2, Barx1, Bicdl2, Bmper, Bpgm, Bpifb3, Btbd2, C11ORF52, C12ORF10, C14ORF39, C1ORF174, C3ar1, C6ORF15, Capza1, Casq1, Ccdc60, Ccdc7a, Ccdc82, Cd99l2, Cdc42ep2, Cdh23, Cdh24, Cdkn2a, Cfap251,
Cftr, Chrna4, Chrnb3, Cib2, Clca2, Clcf1, Cldnd2, Colec11, Coro2a, Cpa3, Crebl2, Csrp1, Ctps1, Ddah1, Ddc, Depdc1b, Dhrs13, Dio2, Dlk1, Dlst, Dmbt1, Dnaaf19, Dnajc13, Dpt, Dpy19l2,
Drd3, Dsg4, DYNLT1, Dytn, Ecel1, Edn3, Ehf, Emx1, En1, Entrep1, Epm2aip1, Eps8l1, Ergic2, Ezr, Fabp1, Fah, Fbxo48, Fbxo9, Fhdc1, Fign, Foxr1, Fpr2, Frmd8, Gad1, Gad2,
Gadd45b, Galnt5, Gast, Gata3, Gfra4, Gjc1, Glipr2, Gpld1, Gpx3, Gss, Gucy2c, Has2, Hcrt, Herc6, Hgsnat, Hoxb8, Hsd17b1, Hsf5, Htra4, Hycc1, Hycc2, Hydin, Icam4, Igsf10, Il27ra,
Il9r, Iqck, Irf6, Iscu, Isl1, Itga1, Itpripl1, Jag1, Kcnh6, Kcnj13, Kcns3, KIAA0355, KIAA1804, Klhl1, Klhl25, Kprp, Krt16, Krt31, Lamp2, Lancl3, Lbh, Lcn8, Lef1, Leng1, Lix1,
Lrrc38, Lrrc3b, Lrrtm4, Lrtm2, Ly6d, Ly96, Magohb, Map4k2, Mef2a, Mme, Mnx1, Mobp, Mpv17l2, Mvd, Myl6b, Ncapg, Ndufab1, Ndufv2, Nell1, Nenf, Nkain2, Nova1, Npas1, Ntsr1, Oas2,
Opalin, Opn1sw, Opn3, Oprd1, Or10v1, Or4k1, Or51b6, Or51f2, Or51i1, OR8H1, Osbpl6, Oxnad1, Oxt, P2rx1, Pax6, Pcdh11x, Pcdha1, Pcdhb3, Peg3, Pitx2, Pkhd1l1, Pkp2, Plagl1, Plb1, Plch1,
Plec, Plekhg1, Plp1, Pmch, Pnoc, Pou4f3, Pramel13, Prss27, Ptpn7, Pycr2, Qrfpr, Rab24, Rab31, Rab37, Rabgap1l, Ramp3, Rapgef6, Ret, Retreg1, Rgr, Rhcg, Rilp, Riok2, Rnase12, Rnase9,
Rpl27, Rpl35a, Rps21, Rps8, Rrs1, Sack1e, Samd5, Sebox, Selenbp1, Sema4d, Senp8, Sh3d19, Shd, Slc18a2, Slc22a15, Slc32a1, Slc45a1, Slc45a4, Slc6a16, Slc6a3, Slc7a6, Slc9a1, Slitrk6, Smad6, Socs6,
Sox10, Spdef, Spns3, Sptlc2, St6galnac1, Syt9, Tac2, Tbc1d14, Tbc1d22a, Tcf7l2, Terb1, Tfap2e, Tfcp2l1, Th, Themis, Tiprl, Tln2, Tlr9, Tmbim6, TMEM110-MUSTN1, Tmprss11e, Tmprss3, Tnnt1, Tor1b, TP63,
Tpd52l1, Tspan2, Tspo2, Tyrp1, Ubash3b, Ube3d, Ucn3, UGT1A4, Vangl1, Vash2, Vav3, Vmo1, Vsig8, Vsx1, Vwde, Wdr86, Wfdc5, Wipi1, Wnt3a, Xpa, Xylt2, Ybey, Ydjc, Ywhaq, Zfhx3,
Zp3

Down-regulated or lower (300):
Aass, Abcb4, Abcg2, Acvr2a, Adam11, Adamts12, Adh4, Adora3, Aldh1l2, Dao, Aoc3, Aox1, Apobr, Apol8, Arl5b, Asb5, Ascc3, Atf3, Atp10b, Avpr2, Axl, B3gnt2, B3gnt7, Bcl11a, Bcl2a1a,
Bin3, Birc3, Bsnd, Btk, C11ORF70, C11ORF86, C12ORF60, C1QTNF9B, C20ORF173, C20ORF196, C3ORF30, C9ORF9, Ca5b, Casp2, Casp8, Ccdc15, Ccdc18, Ccdc80, Ccdc83, Ccn4, Ccr8, Cd53, Cd7, Cd72, Cd80,
Celsr1, Cep55, Cfi, Chpt1, Chst15, Cldn9, Clec12a, Clnk, CMTM2, Cmtm7, Cnga4, Col27a1, Col5a3, Coq4, Cox4i2, Crnkl1, Crx, CSHL1, Cxcr2, Cyb5rl, Cyp24a1, CYP4F2, Def6, Dennd3, Dnase1l1,
Dnase2a, Dnd1, Dock5, Dpp3, Drd1, Dtna, Ehd2, Elf3, Ephx1, Etfb, Exoc5, Fam169a, Fars2, Fasl, Fastkd5, Fibcd1, Fmn1, Fpgt, Fundc1, Fut4, G6pc1, Gabpa, Galc, Garin5a, Gca,
Gcnt2, Gdf9, Gemin5, Gfral, Gimap4, Glis3, Glrx2, Gmppb, Gnai3, Gpx7, Greb1l, Grm2, Gsc2, Gstm2, Gtf2a2, Hebp2, Hipk3, Hunk, Ing5, Invs, Irf1, Itgb5, Itpr3, Kcnmb1, Kdm5c,
KIAA0101, KIAA0391, Klrb1, Kntc1, Krt32, Lad1, Lama3, Layn, Leo1, Lep, Lims1, LOC100129924, Lrrk2, Ltbp2, Ly6g5c, Lypd4, Lysmd3, Lztfl1, MAGEA11, Map3k10, Mbd2, Mbd4, Mcm3, Mcm6, Mcoln3,
Meox1, Metap1, Mettl4, Mfsd2b, Mmp11, Mmp27, Morc4, Mpzl2, Mrgprg, Mrgprx3-ps, Mrpl24, Msh5, Mtbp, Musk, Mustn1, Mxd1, Myo1h, Myod1, Myot, Naf1, Ncf4, Nfam1, Nipa2, Nlrp5, Nmur2,
Nt5c2, Nubp2, Nudcd2, Nuf2, Nufip1, Onecut2, Or1d2, Pak6, Pard3b, Patl2, Pcdhgb1, Pcdhgb7, Peli2, Pex11b, Pex26, Pfkfb4, Pgap3, Pigf, Pgr, Phf7, Pld1, Plk5, Polq, Pou2f3, Ppef1,
Ppil6, Prelp, Psapl1, Psmd12, Ptk7, Pygm, Rabl3, Rag2, Rasa2, Rbp1, Rest, Rfx3, Rgsl1, Rhpn1, Rnf20, Rnf41, Sag, Rpgrip1l, Rspo2, Rtn4ip1, S100a6, S100a9, Sall3, Sell, Sema4c,
Sephs2, Sla, Sfrp1, Sh2d1a, Sh2d7, Shh, Slamf9, Slc27a5, Slc2a2, Slc35a4, Slc35e4, Slc5a7, Slc67a1, Lat2, Smoc2, Smo, Smurf2, Snx5, Socs3, Sox5, Spaca3, Srd5a1, Ss18, Stard13, Stx19,
Suox, Taar2, Taf9b, Tap2, Tarm1, TAS2R40, Tatdn3, Tbl1x, Tbx10, Tgfb1i1, Thumpd2, Timd4, Tlr1, Tlr8, Tmem117, Tmem185b, Tmem221, Tmem231, Tmem239, Tmem37, Tmem74, Tmem95, Tom1l1, Top2b, Tor2a,
Tpbg, Tram2, Trim10, Upk1b, Usp53, Utf1, Utp4, Wdhd1, Wscd2, Xtbd1, Ypel1, Zbtb37, Zbtb6, Zcwpw1, Zfp354a, Zfp473, Zfp503, Zfp652, Zfp667, Zfp82, Zfp865, ZNF274, ZNF627, ZNF780B, Znhit2
